Brd3 (bromodomain containing 3)
Mus musculus, ChIP-Atlas target genes

Method: ChIP-seq peaks within 1 kb of the transcription start site, averaged over public experiments; at most 1,000 genes are listed

Genes ranked by mean peak score (1000):
Psma2, Mrpl32, Txnl4a, Naa12, Ubr4, Ehmt1, Crtc1, Sppl2b, Lsm7, Dync1li1, Rfxank, Mef2bl, Borcs8, Xpo5, Polh, Zfp433, Gm32687, Sugp2, Armc6, Nup50, Trim23, Trappc13, Shld3, Ranbp3, Yeats4,
Mettl22, Zbtb41, Spg7, Herc4, Bcas2, Rab35, Saysd1, Pomt1, Mtch2, Rab3gap2, Cherp, Pola2, Sae1, Mlst8, Prmt2, Ccdc93, Ccser2, Odc1, Gmcl1, Map4k1, Eif3k, Dpf2, Preb, Cc2d1a, Brme1,
Garin5a, Emc10, B230219D22Rik, Zfp12, Pagr1a, Tmx3, Upf1, Uqcrc1, Alas1, Rad21, Vdac3, Prelid3b, Hsf1, Bop1, Srrm1, Yipf2, Timm29, Tmed4, Bbs2, Tia1, Mrpl45, Exosc2, Wdsub1, Mrs2, Zfp638,
Opa1, Hnrnph1, Tubg1, Retreg3, Parp6, Map2k7, Rock1, Gfod2, Vars2, Brap, Acad10, Mis18a, Pcgf1, Tubd1, Rps6kb1, Gtf3c1, Katnip, Sap18b, Sap18, 3110040N11Rik, Zfp664, Ccdc92, Egf, 2310033P09Rik, Hp1bp3,
2310061I04Rik, Get1, Iqcc, Wipi2, Ptk2, Pop7, Sprtn, Exoc8, Msra, Polr2j, Tmed3, Mcrs1, Tsga10, Fam98a, Ccdc171, Zc3h8, Cog6, Ints13, Fgfr1op2, Alkbh5, Gtf2f1, Sdha, Ccdc127, Tssk6, Ndufa13,
Phf12, Casp2, Actn4, Rapgef6, Tmem120b, Smyd3, Slc9d1, Dcun1d2, Gcfc2, Mypop, Pds5b, Palb2, Dctn5, Tmem106c, Sgta, Sdf4, B3galt6, Capza2, Ndufa6, Rab33b, Cdc34, Xpa, Dazap1, Fam220a, Trappc9,
Tfg, Tent4a, Hmgn1, Hsp90aa1, Fam222b, Zc3h14, Pfdn1, Ints2, Abcf3, Mvd, Ints3, Smarca4, Atp6v0d1, Acaa1a, Cep295, Ndel1, Mbd1, Stx12, Zbtb21, Zfp873, Spdye4b, Rbak, Usp37, Cnot9, Mtrr,
Fastkd3, Rad23a, Slc39a10, Rab1b, Zxdc, Thop1, Nadk, Mtmr2, Mrpl9, Pabir1, Cdpf1, Tm9sf2, Mapkap1, P4ha1, Usp8, Mpv17l, Zmynd19, Brk1, Clpx, Tmem250, Smim11, Pou2f1, Atp5mc2, Mrpl54, Rab18,
Mink1, Dffb, Cep104, Ppp6r1, Actr3, Psmc4, Mbtps1, Pdxdc1, Hinfp, Dhx37, Pgrmc2, Esrra, Ankrd26, Vps13a, Leng8, Specc1l, Cdc7, Eif5a, Zmym4, Mri1, Tmem116, Erp29, Rnf8, Mmaa, Sgo1,
2310057M21Rik, Eif4h, Cop1, Atxn7l2, Ppp1cb, Sf3a2, Plekhj1, Zcchc7, Pdcl3, Hint3, Hspa12a, Eno4, Polrmt, Pithd1, Rabif, Birc2, Dynlt2b, Dtd2, Tomm7, Fam227a, Cby1, Akap13, Taok2, Ccs, Ccdc87,
Ino80c, Safb2, Safb, Pitpnb, Akap8, Elp6, Eif3a, Akap1, Ppp1r8, Otulin, Zdhhc12, Ppil4, Tigd5, Eef1d, Shmt2, Man1b1, Smarcc1, Alg8, Bpnt1, Tsacc, Cct3, Nae1, Ca7, Kash5, Cnot8,
Exosc8, Alg5, Ralgapb, Patl1, Mlh3, Rbsn, Nelfcd, Snw1, Sesn1, Cep57l1, Nek4, Kdm3a, Snap23, Nr1d1, Pcnx3, Map3k11, Gpr19, Insig2, Lsm2, Mtfmt, Srsf1, Zfp94, Zfp82, Kdm4c, Ccnt2,
Ddx56, Zfp784, Ndufa8, Morn5, Cep85, Cacybp, Magi1, Tmem170b, Mtg1, Tmem106b, Psma4, AY074887, Ndrg3, Samhd1, Sart1, Pccb, Fam219a, Dnai1, Trappc1, Cntrob, Slc16a13, Daglb, Mcph1, Ptrhd1, Cenpo,
Mphosph6, Tpm1, Rad23b, Hgs, Arl16, Kdm5c, Ppp2ca, Zfp719, Tbcb, Polr2i, Tcta, Rhoa, Naxe, Rad54b, Ergic3, 6430550D23Rik, Bag6, Pnisr, Bnip2, Kdsr, Mycbp, Tbc1d24, Stat5b, Ppfia1, Zmym1,
Camsap2, Sys1, Rfesd, Ccdc167, Cnot4, Ppp1r37, Zfp959, Setd4, Usp10, Arf1, Ncaph, Pcmtd1, Clk4, BC049762, Ints10, Acp1, Fxr2, Rnf113a2, Ints7, Dtl, Lig4, B3galnt2, Xrcc2, Zfp213, Slc35a4,
Apbb3, Fut8, Cep78, Wdr35, Rab10, Cfap410, Smarcb1, Pgap1, Arpc1a, Khdrbs1, Pstk, Prpf3, Bltp2, Pdcd5, Crocc, Naglu, Rab8a, Zfp119a, Kif5b, Nr1d2, Dld, Fbxw5, C8g, Tmx1, Acad12,
Hemk2, Fnbp4, Nisch, Rps6ka5, Cep120, Mknk1, Zdhhc16, Exosc1, Srd5a1, Nsun2, Cep250, Smc4, Ift80, Cep162, Spen, Ctps1, Usp21, Ccdc12, Castor2, Msl2, Rfc2, Uvssa, Tax1bp1, Tedc1, Oxnad1,
Dph3, Rpsa, Ilkap, Fbxo5, Pcgf3, Nup62, Il4i1b, Fam227b, Dtwd1, Nup58, Commd5, Chmp5, Bag1, Kpna1, Eed, Trak1, Adi1, Pink1, Chmp7, Polr2b, Noa1, Dlgap4, Ndufb10, Tram1, Selenoi,
Dcp1a, Txndc11, Sec24c, G3bp2, Ell, Cisd1, Selenot, Btf3, Focad, Cfap97, Csnk1a1, Pofut2, Zfp119b, Hnrnpa1, Cbx5, Msh3, Dhfr, Abhd4, Pafah1b1, Ppa1, Npm1, Mcoln1, Nanp, Cse1l, Ddx10,
Acat2, Dad1, Jtb, Chmp3, Hexim1, Birc6, Wbp2, Nf1, Golga1, Tdrd7, Zc3h18, Banp, Nfu1, Arpc2, Irgq, Acaa2, Ran, Zfp281, Snap47, Jmjd4, Uros, Bccip, Dync2i2, Ywhag, Heatr5b,
Gpatch11, Zbtb17, Tasor2, Unc45a, Nomo1, Pim3, Vkorc1l1, Upf2, Vapb, Nampt, Naa40, Uso1, Lpcat1, Sin3b, Cct5, Atpsckmt, Trim13, Smad4, Pcif1, Mthfsd, Usp38, Cipc, Ift172, Rcbtb2, Slc35b3,
Isca1, Srsf2, Mfsd11, Myd88, Plekha8, Wrnip1, P4hb, Atf5, Cc2d1b, Map3k14, Cant1, Rps12, Phf21b, Gmnn, Pla2g12a, Cdk10, Rwdd2b, Mcat, Cyth1, Ptgr2, Rpl19, Ropn1l, Rabl6, Zfp639, Setd6,
Echdc1, Ube3a, Cox6a1, Lrch3, Aifm1, Rbx1, Tbc1d5, Terf2ip, Kars1, Shprh, Grb2, Lamtor3, Snrnp70, Pdrg1, Smap2, Tent2, Sltm, Tstd2, Ncbp1, Kctd13, Tmem175, Gak, Thap12, Spg11, Ipo9,
Lipt2, Ctbp1, Cactin, Kin, Atp5f1c, Pkmyt1, Park7, Fis1, Eri1, Tbc1d7, Abhd10, Taf4, Stx7, Rtca, Ddx59, Oard1, Nfya, Ncapg2, Ccni, 2010109A12Rik, Pus3, Wdfy2, Lrrc8b, Abhd13, Zfand3,
Bcl2l12, Cdc5l, Ttll5, Erg28, Poli, Nprl3, Pcmtd2, Mrtfb, Wwp1, Atp6v1e1, Gna11, Nckipsd, Shld2, Glud1, Aip, D2hgdh, Paip2, Zfp318, Sarm1, Sypl1, Ufsp1, Hmgxb3, Mbd3, Sft2d3, Armc5,
Zfp696, Mettl8, Dcaf17, Rgl1, Arpc5, Nol7, Anxa5, 1810062G17Rik, Map2k2, Dap, Septin2, Hdlbp, Rnf170, Hook3, Dnajc25, Emsy, Rdm1, Dohh, Gdpd1, Eid1, Zfat, Ptcd3, Polr1a, Mocs2, Commd6,
Kbtbd2, Pan3, Rpl7l1, Rprd2, Ttll12, Ndfip2, Tbca, Taf1a, Atad3a, Tmbim6, Sgf29, Gnpda2, 4921524J17Rik, Atg4d, Sec14l1, Wwox, Mob3a, Izumo4, Uspl1, Gars1, Psap, Tarbp1, Fkbp1a, Asnsd1, Asdurf,
Atl3, Lss, Rtn3, Zbtb43, Csnk1g2, Papss1, Atxn7l3b, Tdp2, Acot13, Dtx2, Wdr43, Sdccag8, Cep170, Kremen1, Pgls, Cyrib, Rsrp1, A930007A09Rik, Gtf3a, Sars1, Sinhcaf, Adck5, Mydgf, Rab23, Hspa9,
E2f6, Prim1, Odad1, Tmem127, Ciao1, Ifnar1, Elp1, Abitram, Arln, Timm21, Nbeal1, Fbxo15, Mex3d, Smad5, Prpf39, Fzr1, Dhrs7b, Snrk, Stk38, Eif4e, Sirt7, Ubxn7, Tmem43, Chchd4, Gm5617,
Fsd1l, Tada2b, Cfap184, Krcc1, Ddx25, Nrf1, Hnrnpl, Stag1, Dhx34, Tbc1d20, Atp6v0e2, Pts, Mpdu1, Susd6, Tnks2, Actr8, Kifap3, Dolpp1, Cisd2, Mier2, Immt, Ipmk, 4930453N24Rik, Hint1, Hyls1,
Haus6, Zfp251, Ext2, Dyrk3, Tmem109, Rae1, Srsf9, Fbxl5, Eapp, Atg10, Szrd1, Etfrf1, Dnai7, Pank2, Xpo7, Tmem63b, Mrpl14, Plxna1, Asmt, Med4, Gatd3a, Clp1, Mtln, Pnn, Sdhaf4,
Cnih1, Angel2, Mthfd1, Apc, Rps29, Napg, Meaf6, Gopc, Cmc1, Tfdp1, Rnf38, Stim2, Rpl5, 2300009A05Rik, Ttc38, Katna1, Rpl7, Clock, Hibadh, Ppp1r10, Mrps18b, Cdt1, Ociad1, Lsm11, Rpl14,
Ap3b1, Svbp, Bfar, Dcp2, Zfyve16, Psmd14, Ctnnb1, Pex10, Cox5b, Cdc14a, Brd2, Fbxo42, Megf8, Atp6v1f, Dnaja3, Zfp963, Smg9, Dnmt1, Slc16a1, Celsr3, Rnf149, Ttc3, Pigp, Rpl10, Pttg1ip,
Cntln, Prxl2a, Arhgdia, Slc38a12, Nat9, Gtpbp6, Rps10, Cenpi, Mtg2, Dus3l, Ncor1, Tecr, Pigl, Zc3h15, Naa50, Atp6v1a, Pacc1, Anln, Matcap2, Pvr, Dnajb12, Morc3, Mybbp1a, Ift54, Snrnp35,
Hacd3, Fam234b, Rpusd3, Ralbp1, Pelo, Wdhd1, Socs4, Fadd, Gpbp1l1, Trmt11, Mrpl10, Lrrc46, Ppm1d, Spry4, Knl1, Ddx39b, Sfxn2, Rbm14, Gm21992, Arl3, Hjurp, A730008H23Rik, Mfsd8, Nup107, U2af1,
Atg5, Timm8b, Sdhd, Kif3a, Hsdl2, Sf3b3, Cog4, Znhit1, Plod3, Erlin1, Cox6c, Entpd6, Smim7, Iba57, Tmem69, Vps26b, Ncapd3, Trim39, Mon2, Bcl6b, Dedd2, Ube2d2a, Nipa1, Eif2s2, Zfp346,
Oga, Ndufs8, Uqcc5, Cops8, Snx4, Metap1, Tmem65, Kbtbd3, Cks2, Aasdhppt, Nploc4, Suco, Ssh1, Ascc1, Anapc16, Coq3, Srpk1, Mageb3, Ctdspl2, Rps5, Coq2, Srp54c, Srp54b, Dmxl2, Cdc50a,
Kansl1, Pih1d1, Aldh16a1, Sfpq, Mapt, Vtn, Zfp287, Sumf2, Wdr12, Ppp4r2, Carf, Chmp2b, Wdr4, Tpmt, Kdm1b, Polr2e, Cpsf1, Lrba, Sdcbp, Mknk2, Nudcd2, Hmmr, Dync2i1, Fuca2, Wdr18,
Lrp6, Ubac2, Rab14, Dpy30, Tti1, Rprd1b, Fkbp3, Snx14, Ctcf, Gnb1l, Tbc1d10b, Mylpf, Vcpip1, Pkd2l2, Fam219b, Aacs, Mrps24, Rnf145, Gigyf2, Angptl6, Gatad2a, Mthfs, Ube2v1, Zfp619, Cbx2,
Tuba1b, Ostc, Zfp787, Tmem219, Zbtb8os, Rbbp4, 2310009B15Rik, Utp18, Mbtd1, Dsn1, Ccnf, Seh1l, Ccdc166, Cep192, Pdia5, Prmt6, Gtf2ird2, Zfp800, Kifc5b, 2900026A02Rik, Cln5, Copg1, Tars1, Ndufb6, Zfp866
